Organism: Homo sapiens
Source: Probes & Drugs

Targets (4):
- IDO1 (indoleamine 2,3-dioxygenase 1): biochemical pActivity 7.3; cellular pActivity 4.4
- IDO2 (indoleamine 2,3-dioxygenase 2): biochemical pActivity 4.65
- TDO2 (tryptophan 2,3-dioxygenase): biochemical pActivity 4.27
- TXNRD1 (thioredoxin reductase 1): biochemical pActivity 5.52; cellular pActivity 5.19

Compound: ZC0109
